# gga-miR-302c-3p

Organism: Gallus gallus
Source: miRDB v6.0
Method: targets predicted by MirTarget, scored from 50 to 100; a score above 80 is most likely real

Predicted targets, score 80 to 90 (140):
MOSPD2, PPP2R2D, SPPL2C, ATE1, CDS1, UBE2W, ARVCF, ENTPD2L, REST, ZC2HC1C, RCAN3, SPOP, GFOD1, ZMYND12, TRIP11, IGDCC3, INO80, FEM1C, LCOR, SBNO2, SUSD6, HIPK3, UBE2B, PPP6C, BRMS1L,
PRDM16, DDHD1, MGLL, CCNI, PCDH7, DOCK7, RFTN2, ZBED1, WDR1, KDM1B, PPP1R3A, ADAMTS6, IGFBP7, MYD88, HN1, CBX7, CEP85L, IQSEC1, JAZF1, NR4A3, TRIL, VSX1, SNX8, SERTAD2, ZNF827,
ITGB8, KCNJ8, LOC101749175, ZNF148, PXYLP1, FKBP15, NOS2, PTP4A1, ALDH1A3, MMACHC, FBXO41, RWDD3, RAB11FIP5, OLAH, DCUN1D1, EIF4E, LOC107052143, PHC3, MAP3K2, CREB5, WBSCR17, OSBPL5, RNF216, HCN1, CHD9,
ABHD4, POLR3G, DAGLA, FRMD1, MKNK2, OTUD6A, PIK3R2, TBC1D2B, BNIP2, LIPA, PIP4K2A, LHX8, IRAK4, SLC46A3, TOX, BIRC7, CADM2, ASH1L, CASP2, PSD3, MAGI3, ACER3, RUBCN, NFIB, TUBB2A,
TMEM254, CA5A, RTN1, LCLAT1, DMXL1, FGF9, SKIDA1, LRRC66, PLAGL2, CD80, MXRA5, SUCO, RICTOR, LMO3, GNPNAT1, RGMB, SLC9A3R2, DEPTOR, SLC31A2, HIF1AN, IPO7, A1CF, ACAA1, ALDH1L2, BCL6,
ZNF800, TSHZ3, MIF4GD, CDCA4, TIAM1, BORCS7, WFS1, UNC80, CPD, RBM3, FAM210A, ABLIM2, BTBD10, CDADC1, PAX5

Predicted targets, score 90 to 100 (107):
- TNKS2 (tankyrase 2)
- DENND10 (DENN domain containing 10)
- COL4A3 (collagen type IV alpha 3 chain)
- ATOH8 (atonal bHLH transcription factor 8)
- RDX (radixin)
- AHR1A (aryl hydrocarbon receptor 1 alpha)
- ARID4B (AT-rich interaction domain 4B)
- KAT2B (lysine acetyltransferase 2B)
- DMC1 (DNA meiotic recombinase 1)
- STX11 (syntaxin 11)
- HPS5 (HPS5 biogenesis of lysosomal organelles complex 2 subunit 2)
- AKTIP (AKT interacting protein)
- ABHD2 (abhydrolase domain containing 2)
- IL1RAPL1 (interleukin 1 receptor accessory protein like 1)
- ADAP1L (arf-GAP with dual PH domain-containing protein 1-like)
- CDK6 (cyclin dependent kinase 6)
- KCNJ1 (potassium inwardly rectifying channel subfamily J member 1)
- TRPS1 (transcriptional repressor GATA binding 1)
- MAP3K14 (mitogen-activated protein kinase kinase kinase 14)
- LNX1 (ligand of numb-protein X 1)
- MARCHF8 (membrane associated ring-CH-type finger 8)
- EDNRA (endothelin receptor type A)
- HLF (HLF, PAR bZIP transcription factor)
- ADGRA2 (adhesion G protein-coupled receptor A2)
- PIKFYVE (phosphoinositide kinase, FYVE-type zinc finger containing)
- PRR16 (proline rich 16)
- BTG1 (BTG anti-proliferation factor 1)
- ABCB9 (ATP binding cassette subfamily B member 9)
- ARHGEF10 (Rho guanine nucleotide exchange factor 10)
- MIER3 (MIER family member 3)
- DNAJC21 (DnaJ heat shock protein family (Hsp40) member C21)
- SCN2A (sodium voltage-gated channel alpha subunit 2)
- KLF3 (Kruppel-like factor 3 (basic))
- GINM1 (glycoprotein integral membrane 1)
- SLC22A23 (solute carrier family 22 member 23)
- ACOX1 (acyl-CoA oxidase 1)
- SETBP1 (SET binding protein 1)
- BNIP3L (BCL2 interacting protein 3 like)
- TNRC18 (trinucleotide repeat containing 18)
- RELCH (RAB11 binding and LisH domain, coiled-coil and HEAT repeat containing)
- GPR6 (G protein-coupled receptor 6)
- ARID4A (AT-rich interaction domain 4A)
- GPR161 (G protein-coupled receptor 161)
- RAB5C (RAB5C, member RAS oncogene family)
- GPI (glucose-6-phosphate isomerase)
- YOD1 (YOD1 deubiquitinase)
- NPAS3 (neuronal PAS domain protein 3)
- E2F5 (E2F transcription factor 5)
- ZCCHC24 (zinc finger CCHC-type containing 24)
- PNPLA3 (patatin like phospholipase domain containing 3)
- PBX3 (PBX homeobox 3)
- ABHD3 (abhydrolase domain containing 3)
- UNKL (unk like zinc finger)
- ZBTB43 (zinc finger and BTB domain containing 43)
- ZNRF3 (zinc and ring finger 3)
- MXI1 (MAX interactor 1, dimerization protein)
- TLE4 (transducin like enhancer of split 4)
- FRMD4A (FERM domain containing 4A)
- MYCN (v-myc avian myelocytomatosis viral oncogene neuroblastoma derived homolog)
- TFAP4 (transcription factor AP-4)
- FZD6 (frizzled class receptor 6)
- RPS6KA6 (ribosomal protein S6 kinase A6)
- SH3D19 (SH3 domain containing 19)
- JMY (junction mediating and regulatory protein, p53 cofactor)
- ZNF367 (zinc finger protein 367)
- C6orf132 (chromosome 6 open reading frame 132)
- SYNE3 (spectrin repeat containing nuclear envelope family member)
- SLAIN1 (SLAIN motif family member 1)
- MEF2A (myocyte enhancer factor 2A)
- TAF5 (TATA-box binding protein associated factor 5)
- UPF3A (UPF3A regulator of nonsense mediated mRNA decay)
- PRRG1 (proline rich and Gla domain 1)
- DENND5B (DENN domain containing 5B)
- ASAP1 (ArfGAP with SH3 domain, ankyrin repeat and PH domain 1)
- CNOT6L (CCR4-NOT transcription complex subunit 6 like)
- E2F7 (E2F transcription factor 7)
- FGD4 (FYVE, RhoGEF and PH domain containing 4)
- FGD5 (FYVE, RhoGEF and PH domain containing 5)
- NR2C2 (nuclear receptor subfamily 2 group C member 2)
- CLOCK (clock circadian regulator)
- SNRK (SNF related kinase)
- TGFBR2 (transforming growth factor beta receptor 2)
- PRSS23 (protease, serine 23)
- LATS2 (large tumor suppressor kinase 2)
- WNT9A (Wnt family member 9A)
- PDIK1L (PDLIM1 interacting kinase 1 like)
- TOR2A (torsin family 2 member A)
- WDR37 (WD repeat domain 37)
- CFL2 (cofilin 2)
- EDNRB (endothelin receptor type B)
- HIVEP3 (HIVEP zinc finger 3)
- PRIMPOL (primase and DNA directed polymerase)
- DAB2 (DAB adaptor protein 2)
- HS3ST5 (heparan sulfate-glucosamine 3-sulfotransferase 5)
- SUCLA2 (succinate-CoA ligase ADP-forming beta subunit)
- RB1CC1 (RB1 inducible coiled-coil 1)
- FZD3 (frizzled class receptor 3)
- VLDLR (very low density lipoprotein receptor)
- MXD4 (MAX dimerization protein 4)
- CARD19 (caspase recruitment domain family member 19)
- KPNA2 (karyopherin subunit alpha 2)
- SCUBE1 (signal peptide, CUB domain and EGF like domain containing 1)
- FAM168B (family with sequence similarity 168 member B)
- UHRF2 (ubiquitin like with PHD and ring finger domains 2)
- HDX (highly divergent homeobox)
- CYP2U1 (cytochrome P450 family 2 subfamily U member 1)
- GUCY1A3 (guanylate cyclase 1 soluble subunit alpha)

Transcript models since retired from RefSeq, score 80 or more (120):
XM_015292379, XM_015277659, XM_015288381, XM_425704, XM_015291145, XM_015289409, XM_015288384, XM_015280079, XM_015275474, XM_015276666, XM_015291128, XM_015289533, XM_015299636, XM_015278653, XM_015292433, XM_015291143, XM_015281322, XM_015295121, XM_015293465, XM_015291136, XM_003641410, XM_015277658, XM_015288651, XM_015283042, XM_015291130,
XM_004938794, XM_004941933, XM_004943816, XM_015275975, XM_015301861, XM_015284583, XM_015282674, XM_015301833, XM_015291129, XM_421333, XM_015289967, XM_416699, XM_015275967, XM_015288854, XM_015293213, XM_015289532, XM_015289064, XM_004942677, XM_015288982, XM_015279837, XM_015291146, XM_015291139, XM_004935478, XM_001234035, XM_004940521,
XM_015293464, XM_015283134, XM_015283162, XM_015289788, XM_015292386, XM_015285396, XM_015287068, XM_015284624, XM_421376, XM_015291186, XM_015288379, XM_015275556, XM_015292358, XM_015276045, XM_004942680, XM_015280077, XM_015288380, XM_015276619, XM_015291131, XM_015281988, XM_015299226, XM_015279006, XM_004941881, XM_015296643, XM_015291132,
XM_015277235, XM_015283135, XM_015288580, XM_015287073, XM_015288382, XM_015292693, XM_015278281, XM_015292024, XM_015291135, XM_015291127, XM_015293455, XM_015299224, XM_004941932, XM_015289410, XM_015297085, XM_004947726, XM_015296458, XM_015281244, XM_015297087, XM_015283863, XM_015284942, XM_015286243, XM_015280081, XM_015277657, XM_015291134,
XM_015289408, XM_015299225, XM_004935577, XM_004938382, XM_015291140, XM_004943815, XM_015281412, XM_015281499, XM_004937734, XM_015280834, XM_015299657, XM_015292359, XM_015280233, XM_015301839, XM_015283993, XM_015292118, XM_015280082, XM_003641409, XM_015289537, XM_015281989
